Organism: Homo sapiens
Source: Enrichr library OMIM Expanded
Set type: genes associated with a disease
Resource: http://www.omim.org/downloads

Genes (99):
ADCY1, ADCY2, ADCY5, ADORA2A, ADRB2, AHR, AIP, AKAP13, APC, ARHGEF4, ARNT, AXIN2, BCL10, BCL2, BCL3, BCL6, BCL7A, BUB1, CASP10, CAV1, CAV3, CCND1, CDK1, CDX2, CEBPA,
CGA, CREB1, CREBBP, CRHR1, CSNK2A1, CSNK2A2, CTBP1, CTNNB1, CXCR2, DRD1, DRD2, EGFR, EP300, FOS, FUS, GIPC1, GNAI2, GNAQ, GNAS, GTF2B, HDAC2, HMGA2, HNF1A, HNF1B, HNF4A,
HSP90AA1, IGF1R, IL21R, IQGAP1, JAK1, JAK2, KDSR, KPNA2, LHB, LHCGR, MAD1L1, MALT1, MEN1, MYC, NBEAP1, NCOR2, NFKB1, NHERF1, NR2F1, OPRD1, PAX5, PIK3R1, PLAG1, POU2F1, PPARA,
PPP2CA, PRF1, PRKACA, PTGIR, PTK2, PTPN13, PTPRK, PTPRU, RAD54B, RAD54L, RELA, RGS18, SMAD1, STAT3, TCL1A, TCL1B, TCL4, TFAP2A, THRA, TRA, TSHB, TSHR, VIPR1, ZMYM2

Set: lymphoma
